Gene list: Phenolphthalein
Species: Homo sapiens
Database: Harmonizome dataset CTD Gene-Chemical Interactions
Description: A phenol that has formula C20H14O4. (Chemical Entities of Biological Interest Ontology, CHEBI_34914)
Link: http://ctdbase.org/detail.go?type=chem&acc=D020113
Set type: chemical
Association: gene-chemical associations by manual literature curation
Measurement: association by literature curation

Genes (11):
- AKR1C1 (aldo-keto reductase family 1 member C1)
- AKR1C2 (aldo-keto reductase family 1 member C2)
- AKR1C3 (aldo-keto reductase family 1 member C3)
- AKR1C4 (aldo-keto reductase family 1 member C4)
- ESR1 (estrogen receptor 1)
- GSTP1 (glutathione S-transferase pi 1)
- NR1I2 (nuclear receptor subfamily 1 group I member 2)
- NR1I3 (nuclear receptor subfamily 1 group I member 3)
- SHBG (sex hormone binding globulin)
- TYMS (thymidylate synthetase)
- UGT2B15 (UDP glucuronosyltransferase family 2 member B15)
